Organism: Homo sapiens
Source: miEAA, NPInter mature

microRNAs (10):
- hsa-miR-378c
- hsa-miR-378f
- hsa-miR-378h
- hsa-miR-378a-5p
- hsa-miR-378b
- hsa-miR-668-3p
- hsa-miR-422a
- hsa-miR-378i
- hsa-miR-378d
- hsa-miR-378e

microRNA set: RN7SL268P
